PE(20:0/16:0)
Homo sapiens, Harmonizome dataset HMDB Metabolites of Enzymes

Link: http://www.hmdb.ca/metabolites/HMDB09220
Set type: metabolite
Association: protein-metabolite associations by manual literature curation
Measurement: association by literature curation

Genes (42):
ABHD4, ATP10A, ATP10B, ATP10D, ATP11A, ATP11B, ATP11C, ATP8A1, ATP8A2, ATP8B1, ATP8B2, ATP8B3, ATP8B4, ATP9A, CEPT1, NAPEPLD, PEBP1, PEBP4, PEMT, PISD, PLA2G10, PLA2G12B, PLA2G1B, PLA2G2D, PLA2G2E,
PLA2G2F, PLA2G3, PLA2G4A, PLA2G4B, PLA2G5, PLA2G6, PLD1, PLD2, PLD3, PLD4, PLSCR1, PLSCR2, PLSCR3, PLSCR4, PLSCR5, PLTP, SELENOI
